# negative regulation of receptor internalization (GO:0002091)

Organism: Homo sapiens
Source: miEAA, GO Annotations indirect mature

microRNAs (262):
hsa-let-7a-5p, hsa-let-7b-5p, hsa-let-7c-5p, hsa-let-7d-5p, hsa-let-7e-5p, hsa-let-7f-5p, hsa-let-7g-5p, hsa-let-7i-5p, hsa-miR-1-3p, hsa-miR-103a-3p, hsa-miR-106a-5p, hsa-miR-106b-5p, hsa-miR-10a-5p, hsa-miR-1182, hsa-miR-1184, hsa-miR-1208, hsa-miR-1226-3p, hsa-miR-1228-3p, hsa-miR-124-3p, hsa-miR-1249-5p, hsa-miR-1275, hsa-miR-1295b-5p, hsa-miR-1303, hsa-miR-1304-3p, hsa-miR-132-3p,
hsa-miR-133a-3p, hsa-miR-1343-5p, hsa-miR-138-2-3p, hsa-miR-140-3p, hsa-miR-141-5p, hsa-miR-142-5p, hsa-miR-149-3p, hsa-miR-155-5p, hsa-miR-15a-5p, hsa-miR-15b-5p, hsa-miR-16-5p, hsa-miR-17-5p, hsa-miR-181a-2-3p, hsa-miR-185-3p, hsa-miR-1912-3p, hsa-miR-1914-3p, hsa-miR-1915-3p, hsa-miR-192-5p, hsa-miR-193a-5p, hsa-miR-195-5p, hsa-miR-197-3p, hsa-miR-202-3p, hsa-miR-203a-3p, hsa-miR-204-5p, hsa-miR-206,
hsa-miR-20a-5p, hsa-miR-20b-5p, hsa-miR-2114-3p, hsa-miR-215-5p, hsa-miR-216b-3p, hsa-miR-218-5p, hsa-miR-23b-3p, hsa-miR-2682-3p, hsa-miR-26a-5p, hsa-miR-26b-5p, hsa-miR-297, hsa-miR-299-3p, hsa-miR-30a-5p, hsa-miR-3119, hsa-miR-3126-5p, hsa-miR-3149, hsa-miR-3150a-3p, hsa-miR-3151-5p, hsa-miR-3174, hsa-miR-3175, hsa-miR-3184-5p, hsa-miR-3187-3p, hsa-miR-331-3p, hsa-miR-335-5p, hsa-miR-342-3p,
hsa-miR-342-5p, hsa-miR-34a-5p, hsa-miR-3609, hsa-miR-3612, hsa-miR-3613-3p, hsa-miR-3659, hsa-miR-3663-3p, hsa-miR-3663-5p, hsa-miR-367-5p, hsa-miR-3691-3p, hsa-miR-3714, hsa-miR-371a-5p, hsa-miR-371b-5p, hsa-miR-372-5p, hsa-miR-373-3p, hsa-miR-373-5p, hsa-miR-374b-3p, hsa-miR-375-3p, hsa-miR-378a-5p, hsa-miR-383-3p, hsa-miR-3940-5p, hsa-miR-3942-5p, hsa-miR-3976, hsa-miR-423-5p, hsa-miR-4274,
hsa-miR-4293, hsa-miR-4325, hsa-miR-4418, hsa-miR-4423-5p, hsa-miR-4435, hsa-miR-4436b-5p, hsa-miR-4446-3p, hsa-miR-4447, hsa-miR-4454, hsa-miR-4458, hsa-miR-4472, hsa-miR-4492, hsa-miR-4498, hsa-miR-449b-3p, hsa-miR-4500, hsa-miR-4505, hsa-miR-4507, hsa-miR-4519, hsa-miR-4521, hsa-miR-4524a-5p, hsa-miR-4524b-5p, hsa-miR-4525, hsa-miR-4640-5p, hsa-miR-4651, hsa-miR-4656,
hsa-miR-4658, hsa-miR-4664-5p, hsa-miR-4665-5p, hsa-miR-4667-5p, hsa-miR-4668-3p, hsa-miR-4668-5p, hsa-miR-4695-5p, hsa-miR-4700-5p, hsa-miR-4701-5p, hsa-miR-4703-5p, hsa-miR-4710, hsa-miR-4716-5p, hsa-miR-4721, hsa-miR-4723-5p, hsa-miR-4726-5p, hsa-miR-4728-5p, hsa-miR-4746-5p, hsa-miR-4755-3p, hsa-miR-4781-3p, hsa-miR-4796-3p, hsa-miR-4802-5p, hsa-miR-483-5p, hsa-miR-491-5p, hsa-miR-5001-5p, hsa-miR-500b-3p,
hsa-miR-5010-5p, hsa-miR-505-3p, hsa-miR-509-3-5p, hsa-miR-509-5p, hsa-miR-511-3p, hsa-miR-5186, hsa-miR-5194, hsa-miR-5197-3p, hsa-miR-519a-3p, hsa-miR-519b-3p, hsa-miR-519c-3p, hsa-miR-519d-3p, hsa-miR-526b-3p, hsa-miR-544b, hsa-miR-548ah-5p, hsa-miR-548an, hsa-miR-548s, hsa-miR-556-5p, hsa-miR-5586-3p, hsa-miR-5590-3p, hsa-miR-5698, hsa-miR-574-5p, hsa-miR-5787, hsa-miR-587, hsa-miR-588,
hsa-miR-608, hsa-miR-6085, hsa-miR-6089, hsa-miR-6131, hsa-miR-615-3p, hsa-miR-616-5p, hsa-miR-625-5p, hsa-miR-629-5p, hsa-miR-649, hsa-miR-650, hsa-miR-6501-3p, hsa-miR-6501-5p, hsa-miR-6508-3p, hsa-miR-6509-3p, hsa-miR-651-3p, hsa-miR-6515-5p, hsa-miR-6721-5p, hsa-miR-6734-5p, hsa-miR-6737-5p, hsa-miR-6738-5p, hsa-miR-6742-5p, hsa-miR-6747-5p, hsa-miR-675-3p, hsa-miR-6756-5p, hsa-miR-6758-5p,
hsa-miR-6760-3p, hsa-miR-6761-5p, hsa-miR-6763-5p, hsa-miR-6764-5p, hsa-miR-6766-5p, hsa-miR-6767-3p, hsa-miR-6769a-5p, hsa-miR-6769b-5p, hsa-miR-6779-5p, hsa-miR-6781-3p, hsa-miR-6785-5p, hsa-miR-6790-3p, hsa-miR-6790-5p, hsa-miR-6793-5p, hsa-miR-6796-5p, hsa-miR-6797-5p, hsa-miR-6812-5p, hsa-miR-6813-5p, hsa-miR-6819-5p, hsa-miR-6821-3p, hsa-miR-6823-3p, hsa-miR-6825-5p, hsa-miR-6828-5p, hsa-miR-6831-3p, hsa-miR-6839-3p,
hsa-miR-6843-3p, hsa-miR-6848-3p, hsa-miR-6852-5p, hsa-miR-6856-5p, hsa-miR-6858-5p, hsa-miR-6864-5p, hsa-miR-6865-3p, hsa-miR-6870-5p, hsa-miR-6871-3p, hsa-miR-6873-5p, hsa-miR-6875-5p, hsa-miR-6882-5p, hsa-miR-6883-5p, hsa-miR-7106-5p, hsa-miR-7107-5p, hsa-miR-7111-5p, hsa-miR-7153-3p, hsa-miR-7156-3p, hsa-miR-7162-3p, hsa-miR-744-3p, hsa-miR-759, hsa-miR-762, hsa-miR-765, hsa-miR-767-5p, hsa-miR-769-3p,
hsa-miR-7703, hsa-miR-7845-5p, hsa-miR-7851-3p, hsa-miR-7977, hsa-miR-8089, hsa-miR-885-5p, hsa-miR-92a-2-5p, hsa-miR-93-5p, hsa-miR-939-5p, hsa-miR-944, hsa-miR-95-5p, hsa-miR-98-5p
